Gene list: dicarboxylic acid transmembrane transporter activity
Species: Homo sapiens
Database: Harmonizome dataset GO Molecular Function Annotations 2025
Description: Catalysis of the transfer of dicarboxylic acids from one side of the membrane to the other. A dicarboxylic acid is an organic acid with two COOH groups. (Gene Ontology, GO_0005310)
Link: http://amigo.geneontology.org/amigo/term/GO:0005310
Set type: molecular function
Association: gene-molecular function associations from curated gene annotations
Measurement: association by literature curation

Genes (29):
- SLC26A7 (solute carrier family 26 member 7)
- SLC25A12 (solute carrier family 25 member 12)
- SLC13A3 (solute carrier family 13 member 3)
- SLC26A6 (solute carrier family 26 member 6)
- SLC22A6 (solute carrier family 22 member 6)
- SLC22A7 (solute carrier family 22 member 7)
- SLC25A13 (solute carrier family 25 member 13)
- SLC26A5 (solute carrier family 26 member 5)
- SLC1A6 (solute carrier family 1 member 6)
- SLC1A1 (solute carrier family 1 member 1)
- UCP2 (uncoupling protein 2)
- SLC13A2 (solute carrier family 13 member 2)
- SLC26A4 (solute carrier family 26 member 4)
- SLC25A22 (solute carrier family 25 member 22)
- SLC16A1 (solute carrier family 16 member 1)
- SLC25A21 (solute carrier family 25 member 21)
- ABCC2 (ATP binding cassette subfamily C member 2)
- SLC13A5 (solute carrier family 13 member 5)
- SLC26A9 (solute carrier family 26 member 9)
- SLC46A1 (solute carrier family 46 member 1)
- SLC26A1 (solute carrier family 26 member 1)
- SLC26A2 (solute carrier family 26 member 2)
- SLC1A4 (solute carrier family 1 member 4)
- SLC25A10 (solute carrier family 25 member 10)
- SLC26A3 (solute carrier family 26 member 3)
- SLC1A5 (solute carrier family 1 member 5)
- SLC25A18 (solute carrier family 25 member 18)
- SLC26A8 (solute carrier family 26 member 8)
- SLC19A1 (solute carrier family 19 member 1)
